Organism: Homo sapiens
Source: Harmonizome dataset GO Biological Process Annotations 2025
Set type: biological process
Association: gene-biological process associations from curated gene annotations
Measurement: association by literature curation

Genes (9):
- DNAAF3 (dynein axonemal assembly factor 3)
- RELN (reelin)
- STAT5A (signal transducer and activator of transcription 5A)
- RNF7 (ring finger protein 7)
- FYN (FYN proto-oncogene, Src family tyrosine kinase)
- VLDLR (very low density lipoprotein receptor)
- LRP8 (LDL receptor related protein 8)
- PAFAH1B1 (platelet activating factor acetylhydrolase 1b regulatory subunit 1)
- CUL5 (cullin 5)

Set: reelin-mediated signaling pathway
A series of molecular signals initiated by the binding of reelin (a secreted glycoprotein) to a receptor on the surface of a target cell, and ending with regulation of a downstream cellular process, e.g. transcription. (Gene Ontology, GO_0038026)
Link: http://amigo.geneontology.org/amigo/term/GO:0038026
